# STARD3NL

Organism: Homo sapiens
Source: miEAA, NPInter mature

microRNAs (66):
hsa-miR-106a-3p hsa-miR-106b-3p hsa-miR-130a-3p hsa-miR-130b-3p hsa-miR-141-3p hsa-miR-144-3p hsa-miR-186-3p hsa-miR-18a-3p hsa-miR-18b-5p hsa-miR-190a-5p hsa-miR-190b-5p hsa-miR-196b-3p hsa-miR-200a-5p hsa-miR-20b-3p hsa-miR-216a-3p hsa-miR-219a-5p hsa-miR-224-5p hsa-miR-299-3p hsa-miR-300 hsa-miR-301a-3p hsa-miR-301b-3p hsa-miR-302a-3p hsa-miR-302b-3p hsa-miR-302d-3p hsa-miR-302e
hsa-miR-31-5p hsa-miR-3129-5p hsa-miR-320b hsa-miR-320c hsa-miR-320d hsa-miR-323a-3p hsa-miR-361-3p hsa-miR-3666 hsa-miR-367-3p hsa-miR-3681-3p hsa-miR-370-3p hsa-miR-372-3p hsa-miR-373-3p hsa-miR-381-3p hsa-miR-382-5p hsa-miR-409-5p hsa-miR-425-5p hsa-miR-4295 hsa-miR-433-3p hsa-miR-4429 hsa-miR-4458 hsa-miR-4500 hsa-miR-454-3p hsa-miR-455-3p hsa-miR-4735-5p
hsa-miR-489-3p hsa-miR-491-3p hsa-miR-493-5p hsa-miR-494-3p hsa-miR-519d-3p hsa-miR-520a-5p hsa-miR-520b-3p hsa-miR-520c-3p hsa-miR-520d-5p hsa-miR-520e-3p hsa-miR-526b-3p hsa-miR-542-3p hsa-miR-5590-3p hsa-miR-613 hsa-miR-6884-5p hsa-miR-93-3p
